Organism: Homo sapiens
Source: Harmonizome dataset Phosphosite Textmining Biological Term Annotations
Set type: biological term
Association: protein-biological term associations by occurrence of biological term in abstracts of publications describing phosphosite on protein
Measurement: association by text-mining

Genes (173):
ACACA, AKT1, AKTIP, AP2M1, APP, AQP2, ARFGEF1, ARRB1, ATM, ATP1A1, BACE1, BECN1, CACNA1B, CANX, CBL, CCDC88A, CDH2, CEACAM1, CERT1, CPLX1, CPLX2, CREB1, CSF1R, CSF2RB, CSF3R,
CTTN, CYTH2, CYTH3, DAB2, DAG1, DAPP1, DDR2, DOK2, EEA1, EGFR, EIF2B5, EIF2S1, EIF4EBP1, EPHB1, EPN1, EPOR, ERBB2, ETV6, EXOC7, EZR, FLT1, GAB2, GAPDH, GGA1, GGA3,
GOLGA2, GRIA1, GRIA2, GSK3B, HSH2D, HTT, IFNAR1, IGF1R, IL2RB, ILF3, INSR, IRF3, IRF5, IRS1, ITGB3, KCNJ1, KDR, KIT, L1CAM, LAT, LAT2, LCK, LGR5, LIME1, LLGL1,
LRP1, LRP6, M6PR, MAP2K1, MAPK1, MAPK14, MAPK3, MAPK8, MAPK9, MARCKSL1, MET, MPL, MTMR2, MVB12B, NOXA1, NPHP1, NSF, NTRK1, NTRK2, NTRK3, OCLN, OSBP, OSMR, OXSR1, PACS1,
PAM, PCBP1, PDGFRB, PELI1, PI4KB, PIK3C2A, PLD1, PLSCR1, PPP2CA, PRKAA1, PRKCD, PRKCZ, PRKD1, PRKRA, PTK2, PTPN11, RAB11FIP2, RAB24, RABEP1, RBSN, RELA, REPS2, RET, RIGI, RIMS1,
RPH3A, RPS6, RPS6KA1, SAMSN1, SH2B2, SH3KBP1, SH3PXD2B, SHC1, SHC3, SLC14A2, SLC18A2, SLC18A3, SLC6A12, SLC6A3, SNAP23, SNAP25, SNAPIN, SNCA, SNPH, SNRK, SORL1, SORT1, SRC, SRCIN1, STAT1,
STAT2, STAT3, STAT5A, STK11, STK26, STK39, STRADA, STX1A, STXBP1, STXBP4, SYN1, TH, TICAM2, TPD52, TSC2, USO1, VAMP2, VAMP4, VAMP7, VIPAS39, VRK1, WNK1, ZAP70

Set: adaptor-proteins-vesicular-transport
